GOBP_REGULATION_OF_LYMPHOID_PROGENITOR_CELL_DIFFERENTIATION
Homo sapiens, MSigDB 2026.2.Hs, GO biological process

regulation of lymphoid progenitor cell differentiation

Exact source: GO:1905456

Members (10):
PCID2 NOTCH1 FNIP1 ZBTB1 ZNHIT1 HES1 ANKLE1 FLCN NUDT21 HES5
